Gene set: protein depolymerization (GO:0051261)
Species: Saccharomyces cerevisiae
Database: YeastEnrichr library GO Biological Process 2018
Set type: genes annotated to a Gene Ontology biological process

Genes (11):
- AIP1 (Aip1p)
- UBP13 (ubiquitin-specific protease UBP13)
- KIP1 (Kip1p)
- DOA4 (ubiquitin-specific protease DOA4)
- UBP15 (ubiquitin-specific protease UBP15)
- KIP3 (tubulin-dependent ATPase KIP3)
- TWF1 (twinfilin TWF1)
- CIN8 (kinesin motor protein CIN8)
- SRV2 (adenylate cyclase-binding protein)
- COF1 (cofilin)
- BIM1 (microtubule-binding protein BIM1)
